GO term: histamine secretion
Species: Mus musculus
Database: Gene Ontology annotations
Description: The regulated release of histamine by a cell or tissue. It is formed by decarboxylation of histidine and it acts through receptors in smooth muscle and in secretory systems.
Identifier: GO:0001821
Parent terms: is a secretion; is a histamine transport
Child terms with annotated genes: histamine secretion involved in inflammatory response (8)
Aspect: biological process
Evidence codes: IEA electronic annotation; ISO sequence orthology

Genes annotated directly (1):
- Edn1 (endothelin 1): involved in, ISO; IEA

Genes annotated directly: involved in, ISO (5):
- Ada (adenosine deaminase)
- Adcyap1 (adenylate cyclase activating polypeptide 1)
- Cckbr (cholecystokinin B receptor)
- Csf2 (colony stimulating factor 2 (granulocyte-macrophage))
- Ednra (endothelin receptor type A)

Further genes annotated to more specific terms (8):
Lyn Ighe Ywhaz Rab44 Adora3 Snap23 Btk Slc18a2
